# abnormal intestinal fructose absorption

Organism: Mus musculus
Source: Mouse Genome Informatics, Mammalian Phenotype annotations of single-gene genotypes

any anomaly in the ability of the small intestine to absorb fructose into the bloodstream

Genes whose perturbation gives this phenotype (2):
- Mlxipl (MLX interacting protein-like): Mlxipl<tm1Kuy>/Mlxipl<tm1Kuy> PMID:29669261
- Slc2a8 (solute carrier family 2, (facilitated glucose transporter), member 8): Slc2a8<tm1Khm>/Slc2a8<tm1Khm> PMID:22822162

Identifier: MP:0001668
Parent terms: is a abnormal intestinal absorption
